Organism: Mus musculus
Source: Gene Ontology annotations
Aspect: cellular component
Evidence codes: IBA biological aspect of ancestor; IEA electronic annotation; ISO sequence orthology

Genes annotated directly (5):
- Aff4 (AF4/FMR2 family, member 4): part of, IBA
- Aff1 (AF4/FMR2 family, member 1): part of, IBA; ISO
- Eaf2 (ELL associated factor 2): part of, IEA
- Eaf1 (ELL associated factor 1): part of, IEA
- Aff3 (AF4/FMR2 family, member 3): part of, IBA

Shown not to apply (1):
- Aff2 (AF4/FMR2 family, member 2): part of, IBA

GO term: super elongation complex
A transcription elongation factor complex that increases the overall rate of RNA polymerase II transcription elongation by suppressing transient polymerase pausing. At minimum, the complex contains a transcription factor of the ELL family, an EAF protein, and an AFF family protein or distant relative and most likely also P-TEFb and AF9 or ENL. The complex is conserved from yeast to humans. In Schizosaccharomyces pombe it contains Ell1, Eaf1, and Ebp1, but it is absent from S. cerevisiae.
Identifier: GO:0032783
Parent terms: is a transcription elongation factor complex
